Organism: Homo sapiens
Source: Enrichr library DSigDB
Set type: genes related to a drug: targets, kinase assay hits, perturbation signatures and literature links
Resource: http://tanlab.ucdenver.edu/DSigDB/DSigDBv1.0/

Genes (25):
- VDR (vitamin D receptor)
- KEAP1 (kelch like ECH associated protein 1)
- TDP1 (tyrosyl-DNA phosphodiesterase 1)
- EHMT2 (euchromatic histone lysine methyltransferase 2)
- DRD2 (dopamine receptor D2)
- SENP6 (SUMO specific peptidase 6)
- RUNX1 (RUNX family transcription factor 1)
- BCL2L1 (BCL2 like 1)
- MAPT (microtubule associated protein tau)
- MCL1 (MCL1 apoptosis regulator, BCL2 family member)
- ABCB1 (ATP binding cassette subfamily B member 1)
- APAF1 (apoptotic peptidase activating factor 1)
- CYP3A4 (cytochrome P450 family 3 subfamily A member 4)
- GSTO1 (glutathione S-transferase omega 1)
- NFE2L2 (NFE2 like bZIP transcription factor 2)
- HSD17B10 (hydroxysteroid 17-beta dehydrogenase 10)
- TNNC1 (troponin C1, slow skeletal and cardiac type)
- DRD3 (dopamine receptor D3)
- USP1 (ubiquitin specific peptidase 1)
- CBFB (core-binding factor subunit beta)
- TNNT2 (troponin T2, cardiac type)
- TNNI3 (troponin I3, cardiac type)
- KDM4A (lysine demethylase 4A)
- POLI (DNA polymerase iota)
- CASP3 (caspase 3)

Gene set: Ergocryptine CTD 00003346
